Set: Puumala virus full_polyprotein 1..1148
Species: Homo sapiens
Database: Enrichr library Virus-Host PPI P-HIPSTer 2020
Set type: human proteins that interact, or are predicted to interact, with a virus or viral protein
Resource: http://phipster.org/

Genes (21):
- ATM (ATM serine/threonine kinase)
- BRCA1 (BRCA1 DNA repair associated)
- ELAVL1 (ELAV like RNA binding protein 1)
- ESR1 (estrogen receptor 1)
- GRB2 (growth factor receptor bound protein 2)
- MDM2 (MDM2 proto-oncogene)
- RB1 (RB transcriptional corepressor 1)
- RBL1 (RB transcriptional corepressor like 1)
- RBL2 (RB transcriptional corepressor like 2)
- SFN (stratifin)
- SRC (SRC proto-oncogene, non-receptor tyrosine kinase)
- STAT1 (signal transducer and activator of transcription 1)
- STAT3 (signal transducer and activator of transcription 3)
- TERF1 (telomeric repeat binding factor 1)
- TERF2 (telomeric repeat binding factor 2)
- YWHAB (tyrosine 3-monooxygenase/tryptophan 5-monooxygenase activation protein beta)
- YWHAE (tyrosine 3-monooxygenase/tryptophan 5-monooxygenase activation protein epsilon)
- YWHAG (tyrosine 3-monooxygenase/tryptophan 5-monooxygenase activation protein gamma)
- YWHAH (tyrosine 3-monooxygenase/tryptophan 5-monooxygenase activation protein eta)
- YWHAQ (tyrosine 3-monooxygenase/tryptophan 5-monooxygenase activation protein theta)
- YWHAZ (tyrosine 3-monooxygenase/tryptophan 5-monooxygenase activation protein zeta)
